# peptidyl-threonine phosphorylation (GO:0018107)

Organism: Homo sapiens
Source: miEAA, GO Annotations indirect mature

microRNAs (1217):
hsa-miR-302b-3p, hsa-miR-320d, hsa-miR-6786-3p, hsa-miR-6857-5p, hsa-miR-3910, hsa-miR-421, hsa-miR-4530, hsa-miR-301b-5p, hsa-miR-520c-3p, hsa-miR-7106-5p, hsa-miR-519a-5p, hsa-miR-4480, hsa-miR-3202, hsa-miR-5009-5p, hsa-miR-4670-3p, hsa-miR-6780a-3p, hsa-miR-548f-3p, hsa-miR-4762-5p, hsa-let-7f-5p, hsa-miR-3190-5p, hsa-miR-1237-3p, hsa-miR-183-5p, hsa-miR-3652, hsa-miR-219a-2-3p, hsa-miR-518c-5p,
hsa-miR-30d-3p, hsa-miR-29a-3p, hsa-miR-4721, hsa-miR-466, hsa-miR-548as-3p, hsa-miR-1915-3p, hsa-miR-6503-5p, hsa-miR-582-3p, hsa-miR-6802-5p, hsa-miR-4743-3p, hsa-miR-6074, hsa-miR-4279, hsa-miR-6822-3p, hsa-miR-6791-3p, hsa-miR-6810-3p, hsa-miR-6779-5p, hsa-miR-26a-1-3p, hsa-miR-140-5p, hsa-miR-1908-5p, hsa-miR-93-3p, hsa-miR-450a-1-3p, hsa-miR-484, hsa-miR-4747-3p, hsa-miR-4728-5p, hsa-miR-5581-5p,
hsa-miR-138-2-3p, hsa-miR-1268a, hsa-miR-6733-5p, hsa-miR-6798-5p, hsa-miR-513b-3p, hsa-miR-4666a-3p, hsa-miR-5010-5p, hsa-miR-7106-3p, hsa-miR-3978, hsa-miR-297, hsa-miR-1277-5p, hsa-miR-4531, hsa-miR-7151-5p, hsa-miR-4252, hsa-miR-1262, hsa-miR-3177-3p, hsa-miR-4686, hsa-miR-455-5p, hsa-miR-496, hsa-miR-92a-2-5p, hsa-miR-511-3p, hsa-miR-106b-5p, hsa-miR-98-3p, hsa-miR-27b-3p, hsa-miR-518f-5p,
hsa-miR-6736-3p, hsa-miR-6797-5p, hsa-miR-6083, hsa-miR-153-3p, hsa-miR-4286, hsa-miR-3196, hsa-miR-196a-3p, hsa-miR-2682-3p, hsa-miR-4733-3p, hsa-miR-4524b-5p, hsa-miR-30c-1-3p, hsa-miR-363-5p, hsa-miR-4284, hsa-miR-411-5p, hsa-miR-3943, hsa-miR-377-5p, hsa-miR-3529-3p, hsa-miR-199a-3p, hsa-miR-595, hsa-miR-1304-3p, hsa-miR-423-5p, hsa-miR-187-3p, hsa-miR-2467-5p, hsa-miR-4469, hsa-miR-371b-5p,
hsa-miR-3157-3p, hsa-miR-4676-3p, hsa-miR-6823-5p, hsa-miR-342-3p, hsa-miR-214-5p, hsa-miR-331-3p, hsa-miR-329-3p, hsa-miR-6130, hsa-miR-29b-3p, hsa-miR-7849-3p, hsa-miR-6879-5p, hsa-miR-4762-3p, hsa-miR-99b-3p, hsa-miR-135b-5p, hsa-miR-141-5p, hsa-miR-765, hsa-miR-4725-3p, hsa-miR-27a-3p, hsa-miR-133a-3p, hsa-miR-3655, hsa-miR-411-3p, hsa-miR-2682-5p, hsa-miR-6852-5p, hsa-miR-6760-5p, hsa-miR-6739-5p,
hsa-miR-2113, hsa-miR-1279, hsa-miR-7111-5p, hsa-miR-3173-3p, hsa-miR-655-3p, hsa-miR-6089, hsa-miR-519b-3p, hsa-miR-6859-3p, hsa-miR-32-5p, hsa-miR-3200-3p, hsa-miR-4646-3p, hsa-miR-320a-3p, hsa-miR-7159-5p, hsa-miR-550a-3-5p, hsa-miR-6754-5p, hsa-miR-593-3p, hsa-miR-1304-5p, hsa-miR-942-5p, hsa-miR-1825, hsa-miR-4463, hsa-miR-6769a-5p, hsa-miR-6795-3p, hsa-miR-8085, hsa-miR-135a-5p, hsa-miR-4448,
hsa-miR-335-5p, hsa-miR-5047, hsa-miR-4760-3p, hsa-miR-6846-5p, hsa-miR-129-5p, hsa-miR-15b-5p, hsa-miR-548t-3p, hsa-miR-548c-3p, hsa-miR-505-5p, hsa-miR-30b-5p, hsa-miR-548au-3p, hsa-miR-449c-5p, hsa-miR-744-5p, hsa-miR-6788-5p, hsa-miR-18a-5p, hsa-miR-877-3p, hsa-miR-548ai, hsa-miR-6783-5p, hsa-miR-6133, hsa-miR-3185, hsa-miR-891a-5p, hsa-miR-34c-5p, hsa-miR-130b-5p, hsa-miR-383-3p, hsa-miR-6858-5p,
hsa-miR-301a-3p, hsa-miR-1910-3p, hsa-miR-449b-5p, hsa-miR-451a, hsa-miR-3180-3p, hsa-miR-519d-5p, hsa-miR-532-3p, hsa-miR-105-5p, hsa-miR-4645-3p, hsa-miR-5093, hsa-miR-1296-3p, hsa-miR-95-5p, hsa-miR-651-5p, hsa-miR-6829-3p, hsa-miR-1185-5p, hsa-miR-4769-3p, hsa-miR-519b-5p, hsa-miR-6787-5p, hsa-miR-6852-3p, hsa-miR-4731-3p, hsa-miR-620, hsa-miR-3689c, hsa-miR-7975, hsa-miR-324-3p, hsa-miR-3925-5p,
hsa-miR-4447, hsa-miR-570-5p, hsa-miR-4295, hsa-miR-3912-5p, hsa-miR-126-5p, hsa-miR-450a-2-3p, hsa-miR-8485, hsa-miR-30c-5p, hsa-miR-548s, hsa-miR-4508, hsa-miR-23a-3p, hsa-miR-188-5p, hsa-miR-4801, hsa-miR-4749-5p, hsa-miR-3150a-3p, hsa-miR-630, hsa-miR-1276, hsa-miR-454-3p, hsa-miR-4504, hsa-miR-130b-3p, hsa-miR-766-5p, hsa-miR-625-5p, hsa-miR-7856-5p, hsa-miR-181b-3p, hsa-miR-3941,
hsa-miR-196b-3p, hsa-miR-4691-5p, hsa-miR-202-3p, hsa-miR-615-3p, hsa-miR-548aj-3p, hsa-miR-6513-5p, hsa-let-7b-5p, hsa-miR-6722-3p, hsa-miR-3141, hsa-miR-3927-3p, hsa-miR-34a-5p, hsa-miR-652-3p, hsa-miR-4706, hsa-miR-4704-3p, hsa-miR-4717-3p, hsa-miR-424-5p, hsa-miR-1227-5p, hsa-miR-133b, hsa-miR-3180, hsa-miR-4483, hsa-miR-210-3p, hsa-miR-221-3p, hsa-miR-6834-3p, hsa-miR-520c-5p, hsa-miR-5007-3p,
hsa-miR-6836-3p, hsa-miR-6840-3p, hsa-miR-20a-5p, hsa-miR-6505-3p, hsa-miR-378c, hsa-miR-580-3p, hsa-miR-6504-3p, hsa-miR-30c-2-3p, hsa-miR-4261, hsa-miR-6515-3p, hsa-miR-3920, hsa-miR-8083, hsa-miR-153-5p, hsa-miR-4287, hsa-miR-6741-5p, hsa-miR-2110, hsa-miR-326, hsa-miR-3944-5p, hsa-miR-5585-5p, hsa-miR-6817-5p, hsa-miR-500a-3p, hsa-miR-3679-5p, hsa-miR-30d-5p, hsa-miR-944, hsa-miR-6127,
hsa-miR-518b, hsa-miR-744-3p, hsa-miR-3609, hsa-miR-6088, hsa-miR-6818-3p, hsa-miR-6086, hsa-miR-340-5p, hsa-miR-5590-3p, hsa-miR-4256, hsa-miR-873-5p, hsa-miR-5589-5p, hsa-miR-149-3p, hsa-miR-4690-3p, hsa-miR-490-3p, hsa-miR-3913-5p, hsa-miR-4659a-3p, hsa-miR-1301-3p, hsa-miR-1255a, hsa-miR-6509-3p, hsa-miR-4525, hsa-miR-5692a, hsa-miR-506-3p, hsa-miR-4767, hsa-miR-6744-5p, hsa-miR-329-5p,
hsa-miR-4422, hsa-miR-422a, hsa-miR-4272, hsa-miR-548g-5p, hsa-miR-1200, hsa-miR-513a-3p, hsa-miR-4493, hsa-miR-3667-3p, hsa-miR-1297, hsa-miR-6745, hsa-miR-4726-3p, hsa-miR-374c-5p, hsa-miR-3158-5p, hsa-miR-99b-5p, hsa-miR-497-5p, hsa-miR-197-3p, hsa-miR-455-3p, hsa-miR-5197-3p, hsa-miR-7-1-3p, hsa-miR-4755-3p, hsa-miR-5695, hsa-miR-6866-3p, hsa-miR-33b-5p, hsa-miR-374a-5p, hsa-miR-7703,
hsa-miR-1250-3p, hsa-miR-5685, hsa-miR-6766-5p, hsa-miR-33a-3p, hsa-miR-6783-3p, hsa-miR-4514, hsa-miR-24-3p, hsa-miR-16-5p, hsa-miR-3926, hsa-miR-548ao-5p, hsa-miR-6837-5p, hsa-miR-6785-5p, hsa-miR-23a-5p, hsa-miR-3150b-3p, hsa-miR-548av-5p, hsa-miR-4297, hsa-miR-6773-3p, hsa-miR-6071, hsa-miR-4716-5p, hsa-miR-522-5p, hsa-miR-6869-5p, hsa-miR-4455, hsa-miR-5010-3p, hsa-miR-4319, hsa-miR-5787,
hsa-miR-567, hsa-miR-6732-5p, hsa-miR-3135a, hsa-miR-4756-5p, hsa-miR-514a-5p, hsa-miR-3681-3p, hsa-miR-101-5p, hsa-miR-545-3p, hsa-miR-1183, hsa-miR-1236-3p, hsa-let-7d-5p, hsa-miR-3124-3p, hsa-miR-526b-3p, hsa-miR-6883-3p, hsa-miR-155-5p, hsa-miR-6870-5p, hsa-miR-548ba, hsa-miR-410-3p, hsa-miR-4708-5p, hsa-miR-222-3p, hsa-miR-143-3p, hsa-miR-8077, hsa-miR-15a-5p, hsa-miR-149-5p, hsa-miR-1185-2-3p,
hsa-miR-4771, hsa-miR-3622b-5p, hsa-miR-4770, hsa-miR-6499-3p, hsa-miR-548al, hsa-miR-6781-3p, hsa-miR-2392, hsa-miR-6085, hsa-miR-579-3p, hsa-miR-6800-5p, hsa-miR-192-3p, hsa-miR-216a-3p, hsa-miR-148a-3p, hsa-miR-4779, hsa-let-7f-1-3p, hsa-miR-6758-3p, hsa-miR-10a-5p, hsa-miR-557, hsa-miR-6875-3p, hsa-miR-4425, hsa-miR-526a-5p, hsa-miR-1226-3p, hsa-miR-5691, hsa-miR-599, hsa-miR-1470,
hsa-miR-8071, hsa-miR-4423-5p, hsa-miR-548am-3p, hsa-miR-6512-3p, hsa-miR-3123, hsa-miR-218-5p, hsa-miR-4635, hsa-miR-371a-5p, hsa-miR-6786-5p, hsa-miR-383-5p, hsa-miR-660-3p, hsa-miR-3138, hsa-miR-550a-5p, hsa-miR-6865-5p, hsa-miR-661, hsa-miR-4646-5p, hsa-miR-365b-3p, hsa-miR-7973, hsa-miR-181b-5p, hsa-miR-30e-3p, hsa-miR-4753-3p, hsa-miR-6836-5p, hsa-miR-6735-5p, hsa-miR-300, hsa-miR-582-5p,
hsa-miR-6780b-5p, hsa-miR-6792-3p, hsa-miR-122b-5p, hsa-miR-103a-3p, hsa-miR-195-5p, hsa-miR-4735-3p, hsa-miR-4680-3p, hsa-miR-185-5p, hsa-miR-101-3p, hsa-miR-552-3p, hsa-miR-6805-3p, hsa-miR-556-5p, hsa-miR-139-3p, hsa-miR-132-3p, hsa-miR-4671-3p, hsa-miR-515-5p, hsa-miR-520d-5p, hsa-miR-6780a-5p, hsa-miR-6893-5p, hsa-miR-625-3p, hsa-miR-92b-3p, hsa-miR-3065-5p, hsa-miR-378e, hsa-miR-93-5p, hsa-miR-612,
hsa-miR-1976, hsa-miR-3133, hsa-miR-542-3p, hsa-miR-22-3p, hsa-miR-7162-3p, hsa-miR-548az-3p, hsa-miR-6853-5p, hsa-miR-888-5p, hsa-miR-1972, hsa-miR-6832-5p, hsa-miR-1468-3p, hsa-miR-3178, hsa-miR-936, hsa-miR-4458, hsa-miR-548ar-3p, hsa-miR-670-5p, hsa-miR-554, hsa-miR-6856-3p, hsa-miR-4685-3p, hsa-miR-7110-3p, hsa-miR-4301, hsa-miR-216a-5p, hsa-miR-518e-3p, hsa-miR-375-3p, hsa-miR-4660,
hsa-miR-31-5p, hsa-miR-25-3p, hsa-miR-520g-5p, hsa-miR-4460, hsa-miR-3158-3p, hsa-miR-138-1-3p, hsa-miR-494-3p, hsa-miR-708-5p, hsa-miR-3606-3p, hsa-miR-1184, hsa-miR-4725-5p, hsa-miR-519e-5p, hsa-miR-4643, hsa-miR-548ax, hsa-miR-1283, hsa-let-7e-5p, hsa-miR-4693-5p, hsa-miR-6767-3p, hsa-miR-145-5p, hsa-miR-548f-5p, hsa-miR-3121-5p, hsa-miR-939-3p, hsa-miR-3689a-3p, hsa-miR-148a-5p, hsa-miR-3919,
hsa-miR-3942-3p, hsa-miR-4253, hsa-miR-4789-5p, hsa-miR-3688-3p, hsa-miR-4282, hsa-miR-23b-5p, hsa-miR-4768-3p, hsa-miR-4665-5p, hsa-miR-425-5p, hsa-miR-648, hsa-let-7a-5p, hsa-miR-590-5p, hsa-miR-202-5p, hsa-miR-6877-3p, hsa-miR-345-3p, hsa-miR-6828-3p, hsa-miR-1260a, hsa-miR-6731-5p, hsa-miR-892b, hsa-miR-369-3p, hsa-miR-1295b-3p, hsa-miR-504-5p, hsa-miR-6892-3p, hsa-miR-584-3p, hsa-miR-4446-3p,
hsa-miR-4499, hsa-miR-5689, hsa-miR-4441, hsa-miR-3646, hsa-miR-28-5p, hsa-miR-3616-5p, hsa-miR-520d-3p, hsa-miR-328-5p, hsa-miR-185-3p, hsa-miR-4479, hsa-miR-4739, hsa-miR-487a-3p, hsa-miR-4793-3p, hsa-miR-3617-5p, hsa-miR-664a-3p, hsa-miR-1273h-5p, hsa-miR-550a-3p, hsa-miR-4652-3p, hsa-miR-1910-5p, hsa-miR-7111-3p, hsa-miR-1305, hsa-miR-6501-3p, hsa-miR-940, hsa-let-7i-5p, hsa-miR-664b-3p,
hsa-miR-373-3p, hsa-miR-32-3p, hsa-miR-3184-5p, hsa-miR-4732-5p, hsa-miR-199b-5p, hsa-miR-30a-5p, hsa-miR-6887-3p, hsa-miR-6811-3p, hsa-miR-1207-5p, hsa-miR-378j, hsa-miR-1321, hsa-miR-378i, hsa-miR-5690, hsa-miR-644a, hsa-miR-3162-3p, hsa-miR-6076, hsa-miR-130a-3p, hsa-miR-98-5p, hsa-miR-18a-3p, hsa-miR-4795-3p, hsa-miR-6849-3p, hsa-miR-4650-5p, hsa-miR-6749-3p, hsa-miR-20b-5p, hsa-miR-3674,
hsa-miR-4709-5p, hsa-miR-8054, hsa-miR-4495, hsa-miR-660-5p, hsa-miR-3614-3p, hsa-miR-27a-5p, hsa-miR-6734-3p, hsa-miR-548u, hsa-miR-4724-5p, hsa-miR-1266-3p, hsa-miR-6764-5p, hsa-miR-205-5p, hsa-miR-373-5p, hsa-miR-24-1-5p, hsa-miR-3163, hsa-miR-4799-5p, hsa-miR-616-5p, hsa-miR-6895-3p, hsa-miR-1248, hsa-miR-6797-3p, hsa-miR-505-3p, hsa-miR-19a-3p, hsa-miR-548ah-5p, hsa-miR-4266, hsa-miR-548e-3p,
hsa-miR-497-3p, hsa-miR-4639-5p, hsa-miR-4659b-3p, hsa-miR-6769b-5p, hsa-miR-124-3p, hsa-miR-877-5p, hsa-miR-570-3p, hsa-miR-4735-5p, hsa-miR-6780b-3p, hsa-miR-376c-3p, hsa-miR-4486, hsa-miR-92a-1-5p, hsa-miR-4271, hsa-miR-3662, hsa-miR-122-5p, hsa-miR-6848-5p, hsa-miR-4668-5p, hsa-miR-874-5p, hsa-miR-9-3p, hsa-miR-519c-5p, hsa-miR-29a-5p, hsa-miR-6847-3p, hsa-miR-224-3p, hsa-miR-3675-5p, hsa-miR-7706,
hsa-miR-193a-3p, hsa-miR-6809-3p, hsa-miR-6819-3p, hsa-miR-548at-3p, hsa-miR-5003-5p, hsa-miR-338-3p, hsa-miR-632, hsa-miR-548aj-5p, hsa-miR-6844, hsa-miR-1293, hsa-miR-548aq-3p, hsa-miR-499b-3p, hsa-miR-4288, hsa-miR-448, hsa-miR-362-3p, hsa-miR-519d-3p, hsa-miR-181d-5p, hsa-miR-544b, hsa-let-7f-2-3p, hsa-miR-4472, hsa-miR-606, hsa-miR-138-5p, hsa-miR-4489, hsa-miR-654-3p, hsa-miR-668-3p,
hsa-miR-6871-3p, hsa-miR-4647, hsa-miR-372-3p, hsa-miR-2053, hsa-miR-3664-5p, hsa-miR-219b-3p, hsa-miR-5193, hsa-let-7a-2-3p, hsa-miR-6835-3p, hsa-miR-1301-5p, hsa-miR-4452, hsa-miR-7151-3p, hsa-miR-7156-3p, hsa-miR-548b-3p, hsa-miR-17-3p, hsa-miR-17-5p, hsa-miR-4691-3p, hsa-miR-1-3p, hsa-miR-186-3p, hsa-miR-623, hsa-miR-4715-3p, hsa-miR-7977, hsa-miR-30a-3p, hsa-miR-1292-3p, hsa-miR-449a,
hsa-miR-520f-3p, hsa-miR-211-5p, hsa-miR-5688, hsa-miR-522-3p, hsa-miR-4438, hsa-miR-548z, hsa-miR-656-3p, hsa-miR-520b-3p, hsa-miR-4505, hsa-miR-513a-5p, hsa-miR-6828-5p, hsa-miR-495-5p, hsa-miR-3911, hsa-miR-760, hsa-miR-892c-3p, hsa-miR-3690, hsa-miR-6768-3p, hsa-miR-5693, hsa-miR-151a-3p, hsa-let-7g-5p, hsa-miR-16-2-3p, hsa-miR-4477b, hsa-miR-7843-5p, hsa-miR-6756-5p, hsa-miR-302f,
hsa-miR-4433b-5p, hsa-miR-139-5p, hsa-miR-6511a-5p, hsa-miR-144-3p, hsa-miR-519a-3p, hsa-miR-92a-3p, hsa-miR-4318, hsa-miR-3975, hsa-miR-4468, hsa-miR-34b-5p, hsa-miR-6842-3p, hsa-miR-5698, hsa-miR-5701, hsa-miR-142-3p, hsa-miR-7847-3p, hsa-miR-19b-3p, hsa-miR-33a-5p, hsa-miR-651-3p, hsa-miR-6516-5p, hsa-miR-1253, hsa-miR-4786-5p, hsa-miR-3689b-3p, hsa-miR-5004-5p, hsa-miR-4709-3p, hsa-miR-4692,
hsa-miR-6758-5p, hsa-miR-106b-3p, hsa-miR-301b-3p, hsa-miR-935, hsa-miR-3529-5p, hsa-miR-1343-3p, hsa-miR-135a-3p, hsa-miR-200b-3p, hsa-miR-769-3p, hsa-miR-3120-3p, hsa-miR-8063, hsa-miR-767-5p, hsa-miR-6807-5p, hsa-miR-381-3p, hsa-miR-4750-3p, hsa-miR-3130-5p, hsa-miR-3149, hsa-miR-4324, hsa-miR-4638-5p, hsa-miR-4482-5p, hsa-miR-320e, hsa-miR-6090, hsa-miR-4510, hsa-miR-6887-5p, hsa-miR-518d-5p,
hsa-miR-18b-5p, hsa-miR-5189-5p, hsa-miR-3714, hsa-miR-6839-5p, hsa-miR-6792-5p, hsa-miR-548ay-3p, hsa-miR-320b, hsa-miR-1252-3p, hsa-miR-4695-3p, hsa-miR-5000-5p, hsa-miR-8068, hsa-miR-6823-3p, hsa-miR-323a-3p, hsa-miR-4672, hsa-miR-548ae-3p, hsa-miR-296-3p, hsa-miR-548aa, hsa-miR-6873-3p, hsa-miR-193b-3p, hsa-miR-384, hsa-miR-143-5p, hsa-miR-6883-5p, hsa-miR-6740-3p, hsa-miR-641, hsa-miR-216b-5p,
hsa-miR-4780, hsa-miR-181a-5p, hsa-miR-518d-3p, hsa-miR-4632-5p, hsa-miR-6873-5p, hsa-miR-6846-3p, hsa-miR-551b-5p, hsa-miR-6849-5p, hsa-miR-5088-3p, hsa-miR-943, hsa-miR-6815-5p, hsa-miR-1285-5p, hsa-miR-26a-5p, hsa-miR-3188, hsa-miR-508-5p, hsa-miR-4638-3p, hsa-miR-4784, hsa-miR-302e, hsa-miR-4723-5p, hsa-miR-548j-3p, hsa-miR-382-5p, hsa-miR-423-3p, hsa-miR-5196-3p, hsa-miR-452-5p, hsa-miR-4800-5p,
hsa-miR-147b-3p, hsa-miR-6856-5p, hsa-miR-3065-3p, hsa-miR-548a-3p, hsa-miR-18b-3p, hsa-miR-6742-3p, hsa-miR-501-5p, hsa-miR-4490, hsa-miR-8064, hsa-miR-507, hsa-miR-6727-3p, hsa-miR-3187-5p, hsa-miR-378d, hsa-miR-3927-5p, hsa-miR-6821-5p, hsa-miR-6888-5p, hsa-miR-6838-5p, hsa-miR-584-5p, hsa-miR-181a-2-3p, hsa-miR-4703-3p, hsa-miR-646, hsa-miR-215-5p, hsa-miR-5571-3p, hsa-miR-193a-5p, hsa-miR-1827,
hsa-miR-10b-5p, hsa-miR-5006-5p, hsa-miR-7154-5p, hsa-miR-485-5p, hsa-miR-4782-5p, hsa-miR-5697, hsa-miR-593-5p, hsa-miR-204-3p, hsa-let-7c-5p, hsa-miR-2117, hsa-miR-4430, hsa-miR-196b-5p, hsa-miR-30e-5p, hsa-miR-4795-5p, hsa-miR-550b-2-5p, hsa-miR-3973, hsa-miR-4746-3p, hsa-miR-301a-5p, hsa-miR-9-5p, hsa-miR-524-5p, hsa-miR-3924, hsa-miR-100-5p, hsa-miR-7-2-3p, hsa-miR-6080, hsa-miR-488-5p,
hsa-miR-4433a-3p, hsa-miR-4742-3p, hsa-miR-330-5p, hsa-miR-186-5p, hsa-miR-450b-3p, hsa-miR-377-3p, hsa-miR-4711-5p, hsa-miR-4487, hsa-miR-6810-5p, hsa-miR-4758-3p, hsa-miR-6867-5p, hsa-let-7a-3p, hsa-miR-4775, hsa-miR-6765-5p, hsa-miR-548ac, hsa-miR-302c-3p, hsa-miR-491-5p, hsa-miR-4254, hsa-miR-4328, hsa-miR-1275, hsa-miR-181c-3p, hsa-miR-196a-5p, hsa-miR-128-3p, hsa-miR-887-5p, hsa-miR-6891-5p,
hsa-miR-379-3p, hsa-miR-6890-3p, hsa-miR-449b-3p, hsa-miR-509-3p, hsa-miR-6776-5p, hsa-miR-2116-3p, hsa-miR-629-5p, hsa-miR-3192-3p, hsa-miR-1271-3p, hsa-miR-302d-3p, hsa-miR-6787-3p, hsa-miR-365a-3p, hsa-miR-4761-3p, hsa-miR-520e-3p, hsa-miR-3909, hsa-miR-30b-3p, hsa-miR-136-5p, hsa-miR-6503-3p, hsa-miR-499a-3p, hsa-miR-4527, hsa-miR-181a-3p, hsa-miR-4768-5p, hsa-miR-4645-5p, hsa-miR-489-3p, hsa-miR-152-3p,
hsa-miR-548ag, hsa-miR-147a, hsa-miR-3175, hsa-miR-3152-5p, hsa-miR-637, hsa-miR-1228-3p, hsa-miR-607, hsa-miR-4699-5p, hsa-miR-224-5p, hsa-miR-6888-3p, hsa-miR-146a-5p, hsa-miR-5008-5p, hsa-miR-488-3p, hsa-miR-6736-5p, hsa-miR-5696, hsa-miR-4722-5p, hsa-miR-4667-3p, hsa-miR-7113-5p, hsa-miR-520g-3p, hsa-miR-107, hsa-miR-6795-5p, hsa-miR-5581-3p, hsa-miR-190a-5p, hsa-miR-203a-3p, hsa-miR-374b-5p,
hsa-miR-6777-3p, hsa-miR-6808-3p, hsa-miR-298, hsa-miR-4465, hsa-miR-4695-5p, hsa-miR-4789-3p, hsa-miR-518a-3p, hsa-miR-4680-5p, hsa-miR-3681-5p, hsa-miR-6813-5p, hsa-miR-199a-5p, hsa-miR-367-3p, hsa-miR-1288-5p, hsa-miR-4311, hsa-miR-8060, hsa-miR-3925-3p, hsa-miR-5587-5p, hsa-miR-493-5p, hsa-miR-518c-3p, hsa-miR-6755-3p, hsa-miR-7113-3p, hsa-miR-891b, hsa-miR-585-3p, hsa-miR-6764-3p, hsa-miR-4999-3p,
hsa-miR-647, hsa-let-7g-3p, hsa-miR-4685-5p, hsa-miR-3161, hsa-miR-204-5p, hsa-miR-767-3p, hsa-miR-6862-5p, hsa-miR-6889-5p, hsa-miR-6805-5p, hsa-miR-302a-5p, hsa-miR-378b, hsa-miR-2114-3p, hsa-miR-188-3p, hsa-miR-6747-3p, hsa-miR-3183, hsa-miR-378f, hsa-miR-324-5p, hsa-miR-548k, hsa-miR-1285-3p, hsa-miR-3191-5p, hsa-miR-125a-5p, hsa-miR-1207-3p, hsa-miR-548ap-3p, hsa-miR-518e-5p, hsa-miR-4420,
hsa-miR-3135b, hsa-miR-4306, hsa-miR-6793-3p, hsa-miR-6774-5p, hsa-miR-1307-3p, hsa-miR-6502-5p, hsa-miR-6769b-3p, hsa-miR-6831-5p, hsa-miR-503-5p, hsa-miR-4268, hsa-miR-370-3p, hsa-miR-6894-5p, hsa-miR-4320, hsa-miR-140-3p, hsa-miR-3613-3p, hsa-miR-3120-5p, hsa-miR-513c-3p, hsa-miR-1255b-5p, hsa-miR-374b-3p, hsa-miR-4673, hsa-miR-4727-5p, hsa-miR-335-3p, hsa-miR-134-3p, hsa-miR-4482-3p, hsa-miR-4639-3p,
hsa-miR-5011-5p, hsa-miR-302a-3p, hsa-miR-500b-3p, hsa-miR-190a-3p, hsa-miR-6789-3p, hsa-miR-7157-5p, hsa-miR-1343-5p, hsa-miR-5582-3p, hsa-miR-4732-3p, hsa-miR-4796-5p, hsa-miR-3654, hsa-miR-6829-5p, hsa-miR-4701-3p, hsa-miR-6801-3p, hsa-miR-380-3p, hsa-miR-545-5p, hsa-miR-6806-5p, hsa-miR-518f-3p, hsa-miR-3165, hsa-miR-520a-3p, hsa-miR-7114-5p, hsa-miR-182-5p, hsa-miR-558, hsa-miR-6752-3p, hsa-miR-3936,
hsa-miR-4722-3p, hsa-miR-6825-5p, hsa-miR-548d-3p, hsa-miR-520h, hsa-miR-1268b, hsa-miR-4426, hsa-miR-3671, hsa-miR-4670-5p, hsa-miR-5680, hsa-miR-3605-5p, hsa-miR-320c, hsa-miR-6501-5p, hsa-miR-4523, hsa-miR-548aw, hsa-miR-4796-3p, hsa-miR-665, hsa-miR-6868-3p, hsa-miR-200c-3p, hsa-miR-372-5p, hsa-miR-523-5p, hsa-miR-96-5p, hsa-miR-187-5p, hsa-miR-4723-3p, hsa-miR-548bb-3p, hsa-miR-3153,
hsa-miR-4644, hsa-miR-3666, hsa-miR-766-3p, hsa-miR-1306-5p, hsa-miR-129-1-3p, hsa-miR-371b-3p, hsa-miR-4494, hsa-miR-433-3p, hsa-miR-5009-3p, hsa-miR-4533, hsa-miR-4325, hsa-miR-603, hsa-miR-939-5p, hsa-miR-769-5p, hsa-miR-126-3p, hsa-miR-5694, hsa-miR-409-3p, hsa-miR-4741, hsa-miR-3122, hsa-miR-548v, hsa-miR-106a-5p, hsa-miR-6129, hsa-miR-6867-3p, hsa-miR-4683, hsa-miR-6808-5p,
hsa-miR-3680-3p, hsa-miR-99a-5p, hsa-miR-6818-5p, hsa-miR-206, hsa-miR-618, hsa-miR-346, hsa-miR-4429, hsa-miR-3156-5p, hsa-miR-4280, hsa-miR-6884-3p, hsa-miR-1909-3p, hsa-miR-4714-5p, hsa-miR-1245b-3p, hsa-miR-3121-3p, hsa-miR-4436b-3p, hsa-miR-4524a-5p, hsa-miR-6770-5p, hsa-miR-6514-3p, hsa-miR-6741-3p, hsa-miR-6816-5p, hsa-miR-450b-5p, hsa-miR-6763-5p, hsa-miR-5683, hsa-miR-8058, hsa-miR-6872-3p,
hsa-miR-5692c, hsa-miR-125b-5p, hsa-miR-1260b, hsa-miR-639, hsa-miR-6833-3p, hsa-miR-486-3p, hsa-miR-150-5p, hsa-miR-3140-5p, hsa-miR-363-3p, hsa-miR-195-3p, hsa-miR-548h-3p, hsa-miR-1286, hsa-miR-6824-3p, hsa-miR-4316, hsa-miR-6845-3p, hsa-miR-378a-3p, hsa-miR-4699-3p, hsa-miR-6728-5p, hsa-miR-6880-5p, hsa-miR-4756-3p, hsa-miR-103a-2-5p, hsa-miR-574-5p, hsa-miR-605-3p, hsa-miR-4500, hsa-miR-181c-5p,
hsa-miR-3200-5p, hsa-miR-409-5p, hsa-miR-1249-5p, hsa-miR-214-3p, hsa-miR-519c-3p, hsa-miR-6826-3p, hsa-miR-7161-5p, hsa-miR-4477a, hsa-miR-1244, hsa-miR-3685, hsa-miR-3682-5p, hsa-miR-6832-3p, hsa-miR-4700-3p, hsa-miR-142-5p, hsa-miR-184, hsa-miR-429, hsa-miR-6837-3p, hsa-miR-4727-3p, hsa-miR-337-3p, hsa-miR-4445-3p, hsa-miR-382-3p, hsa-miR-3157-5p, hsa-miR-154-3p, hsa-miR-6777-5p, hsa-miR-590-3p,
hsa-miR-141-3p, hsa-miR-541-5p, hsa-miR-4270, hsa-miR-5190, hsa-miR-6817-3p, hsa-miR-6776-3p, hsa-miR-604, hsa-miR-192-5p, hsa-miR-498-5p, hsa-miR-7-5p, hsa-miR-4436b-5p, hsa-miR-934, hsa-miR-548x-3p, hsa-miR-4774-5p, hsa-miR-6132, hsa-miR-1270, hsa-miR-5089-5p, hsa-miR-4260, hsa-miR-148b-3p, hsa-miR-3180-5p, hsa-miR-636, hsa-miR-4689, hsa-miR-181b-2-3p, hsa-miR-548x-5p, hsa-miR-378h,
hsa-miR-21-5p, hsa-miR-548e-5p, hsa-miR-548n, hsa-miR-610, hsa-miR-7154-3p, hsa-miR-4753-5p, hsa-miR-556-3p, hsa-miR-586, hsa-miR-1205, hsa-miR-4757-3p, hsa-miR-504-3p, hsa-miR-4649-3p, hsa-miR-454-5p, hsa-miR-4662b, hsa-miR-5706, hsa-miR-6507-5p, hsa-miR-573, hsa-miR-6720-5p, hsa-miR-7515, hsa-miR-5088-5p, hsa-miR-1246, hsa-miR-5692b, hsa-miR-6772-3p, hsa-miR-1185-1-3p, hsa-miR-6740-5p,
hsa-miR-548ah-3p, hsa-miR-4662a-5p, hsa-miR-495-3p, hsa-miR-6860, hsa-miR-6835-5p, hsa-miR-663a, hsa-miR-379-5p, hsa-miR-4675, hsa-miR-4310, hsa-let-7b-3p, hsa-miR-144-5p, hsa-miR-26b-5p, hsa-miR-3147, hsa-miR-1227-3p, hsa-miR-6884-5p, hsa-miR-3160-3p, hsa-miR-6809-5p
